# newly hatched L1 larval stage Ce

Organism: Caenorhabditis elegans
Source: WormBase development annotations

The stage that begins right after hatching and before development proceeds after feeding. A newly hatched L1 larva contains 558 cells.

Genes expressed at this stage (1):
- unc-39 (Homeobox protein unc-39): WBPaper00050496

Further genes annotated to more specific terms (1):
- sod-5 (Superoxide dismutase)

Identifier: WBls:0000801
Parent terms: is a occurrent; is a C. elegans life stage occurring during larval stage; part of larva Ce
Child terms with annotated genes: L1 arrest Ce (1)
